# 18184868-Table1

Organism: Homo sapiens
Source: Harmonizome dataset GeneSigDB Published Gene Signatures
Set type: PubMedID
Association: gene-PubMedID associations by PubMedID of publication reporting gene signature
Measurement: association by data aggregation

Genes (39):
BMP7, C1QB, CA2, CAMKK2, CHI3L1, CNP, COL12A1, COL1A2, COL6A1, CRYAB, CX3CR1, CXCL13, DDR1, DECR2, DKK3, DNAJC12, FBN1, FBP1, FCGR3A, FEZ1, HBA2, IRF4, LAMA4, LOXL1, LPP,
LUM, LXN, MGST1, NNMT, NR2F2, P2RY8, RGS13, SERPINA3, SPP1, SQLE, TCL1A, TF, UGT2B17, VEGFC

Study: PMID:18184868
Link: http://genesigdb.org/genesigdb/signaturedetail.jsp?signatureId=18184868-Table1
